Organism: Homo sapiens
Source: ChEA3 tissue library, fibroblast
Content: genes co-expressed with the factor in samples of this tissue

Co-expressed genes (300):
NSMCE1, ABCG5, IHO1, PCF11, AC005176.2, LTB4R2, NSUN3, SLC35D1, RP11-691N7.6, NDUFA7, PPP1R14D, DGKA, ELOVL5, EI24, TM9SF1, FAM86EP, TMEM51, RP11-568K15.1, RHOG, RP11-455G16.1, SLC27A5, FITM2, MTERF4, ALDH16A1, TEX11,
AP006285.1, AP006285.2, TSEN2, CCZ1, RP11-198M15.1, QPCTL, SPDYE10, HNRNPA3P5, TCEA2, PMPCA, JAKMIP3, NISCH, RPL30P14, PDCD6IPP2, CDH7, FLJ42102, RPL30P15, MTND4P30, FBXL18, RP11-157G21.2, MLXIPL, FOXF1, TMPRSS4, ELF3, TMEM213,
ZNF432, SPDYE9, MAU2, RP4-701O16.5, SAG, DYDC1, TRIM56, ZSCAN20, CTD-3105H18.14, SCN1A, AC104698.2, SULT2A1, ADAM1B, SPDYE11, RP11-242C24.3, CRTC1, TPSB2, SLC36A3, ECHDC2, SOCS7, AC006328.1, AC012005.2, SYTL3, RP11-169L17.3, RP11-49I11.2,
RP11-864N7.2, TMC4, ARAP2, RP11-358L22.2, KLB, LAMP3, CTB-20D2.1, CTC-260F20.3, SDHCP1, AC009302.2, RP11-1042B17.4, RPS23P7, MLN, RP11-16F15.4, RP11-56P9.10, AC005008.3, AGMAT, HCRTR2, AC000081.2, ZNF549, CIBAR1P2, APH1B, RETREG2, VN1R20P, SLC13A4,
CYP8B1, FAM25G, UBAC2, APOA2, LAT, TPTE2P1, ANKS3, SIRPB2, SGF29, RP11-680E19.1, VN1R1, SCML2P2, PIGG, ZNF430, IGBP1P5, AL354828.2, BCLAF3, MFAP1, RPS15AP7, HTR5A, RPL21P121, HSPA4L, CTC-512J12.7, RCBTB2, PWWP2AP1,
ADH4, RP1-172N19.3, AC004383.3, PHB1P12, CHCHD2P11, VIPR2, GPR155, RP11-345I18.4, DNAJC28, KIAA0586, RSBN1, CTD-2192J16.22, CWC25, RP11-398A8.1, FASTKD5, WDR83OS, RBM43, TLR5, ZNF747, GNRHR2, TLR1, ASNSP1, LRRC37A5P, MTCO1P2, SLC25A51,
RP11-849H4.2, PRR13, VEGFD, STK16, ANKRD31, C1orf210, SLC60A1, MTRF1LP1, RP13-643D4.1, CAPS2, GPN2, ITGB1BP1, NDUFS4, PTCHD3P3, YRDCP1, CXCR6, ADH1C, BEX3, TTF1, CA14, DEFB122, AKR1A1, RP11-361A23.3, RPS26P30, ZCCHC17,
MAST3, RPL7AP65, RP11-331G2.6, AC139712.1, RNF181, RP11-449H3.3, VSTM5, RP11-841C19.1, DPYS, SPTLC2, CYP3A43, METTL2B, PLA2G2C, SCARF1, NDUFA5P4, CORO6, TMEM60, RP11-775B15.3, ATP4A, PHF6, CYP4F11, BTBD19, WASHC3, ASMT, ZNF606,
YRDCP2, RP5-1065J22.2, SLC25A51P1, MYLK3, KBTBD3, PCDHA9, ZNF253, FDPSP4, CTD-2515C13.1, PAX4, RWDD2B, GOLPH3L, BOLA3, WRAP73, RP11-730A19.5, SHLD2, RP11-820I16.2, RP11-30B1.1, ACTL11P, CHCHD4P5, XXBAC-B33L19.15, UBE2V1P6, ETFRF1, POTEI, LY9,
ERP27, RP11-176H8.1, NSUN6, TRAM1L1, RP4-753D5.3, DCAF5, RNF19BPY, ATP1A4, PCDHGA6, RP11-139G7.1, RUFY2, DHX40P1, FSD1L, RP11-507M3.1, HTN1, FTH1P1, REEP3, DDX18P1, TLCD3B, ANGEL2, DBR1, RP11-46D6.4, CAMKMT, FBXO3, GUSBP6,
ARHGAP17, RP3-391O22.1, PPP1R13B, RP11-317B7.2, TUFT1, ZNRF1, PRDX3, RP11-266L9.3, GSTM1, ZMAT5, AGPS-DT, CCR9, ATP6V1G1P3, TBX6, TTC9B, HAAO, GTPBP10, TMED4, CHMP4A, RPL7P22, COX7BP1, PIP4K2A, RPS20P32, PGR, FTLP2,
ZNF629, KCTD20, DNAI4, HSCB, ZNF799, TRBVA, MVK, COX4I1, SRD5A3P1, AC090625.1, MRPS17, RP11-64K7.1, CSMD3, CCNQ, SMTNL1, RNF7, PTTG2, RP11-44D5.1, RP11-747H12.7, FAM180B, RP11-234B24.6, TMPRSS11BNL, ETV6, C1orf198, HEATR3

Transcription factor: ZNF155 (zinc finger protein 155)
